microRNA set: GGA2
Species: Homo sapiens
Database: miEAA, miRTarBase mature

microRNAs (57):
- hsa-miR-6501-3p
- hsa-miR-5699-3p
- hsa-miR-92a-3p
- hsa-miR-17-3p
- hsa-miR-4672
- hsa-miR-1205
- hsa-miR-4284
- hsa-miR-6807-5p
- hsa-miR-383-5p
- hsa-miR-224-5p
- hsa-miR-1272
- hsa-miR-6765-3p
- hsa-miR-8485
- hsa-miR-1295b-3p
- hsa-miR-4421
- hsa-miR-124-3p
- hsa-miR-6088
- hsa-miR-7162-3p
- hsa-miR-6506-5p
- hsa-miR-4466
- hsa-miR-5680
- hsa-miR-5589-5p
- hsa-miR-186-3p
- hsa-miR-5089-5p
- hsa-miR-4768-3p
- hsa-miR-3186-5p
- hsa-miR-4252
- hsa-miR-4698
- hsa-miR-24-3p
- hsa-miR-619-5p
- hsa-miR-4433a-3p
- hsa-miR-544b
- hsa-miR-6768-5p
- hsa-miR-548c-3p
- hsa-miR-539-5p
- hsa-miR-3926
- hsa-miR-675-5p
- hsa-miR-499b-5p
- hsa-miR-1184
- hsa-miR-4786-5p
- hsa-miR-298
- hsa-miR-4731-5p
- hsa-miR-143-3p
- hsa-miR-26a-5p
- hsa-miR-6849-3p
- hsa-miR-4746-3p
- hsa-miR-548s
- hsa-miR-6089
- hsa-miR-4756-3p
- hsa-miR-7977
- hsa-miR-3682-3p
- hsa-miR-6748-3p
- hsa-miR-4770
- hsa-miR-150-5p
- hsa-miR-3190-5p
- hsa-miR-4494
- hsa-miR-3158-5p
